# PMC7838037 F4

Organism: Homo sapiens
Source: Enrichr library PFOCR Pathways 2023
Set type: genes read from a pathway figure of a published paper
Resource: https://pfocr.wikipathways.org/

Genes (10):
MUC4 MUC2 MAK MYD88 MUC1 MUC5AC MARCKS IL6R GRB2 MUC5B

Study: PMC7838037
